Organism: Homo sapiens
Source: Harmonizome dataset GeneSigDB Published Gene Signatures
Set type: PubMedID
Association: gene-PubMedID associations by PubMedID of publication reporting gene signature
Measurement: association by data aggregation

Genes (49):
- TRPC6 (transient receptor potential cation channel subfamily C member 6)
- CXCL3 (C-X-C motif chemokine ligand 3)
- SRC (SRC proto-oncogene, non-receptor tyrosine kinase)
- PROS1 (protein S)
- LTBP1 (latent transforming growth factor beta binding protein 1)
- DAAM1 (dishevelled associated activator of morphogenesis 1)
- CCRL2 (C-C motif chemokine receptor like 2)
- SLC44A1 (solute carrier family 44 member 1)
- NFIB (nuclear factor I B)
- LRRC32 (leucine rich repeat containing 32)
- RHAG (Rh associated glycoprotein)
- ITGA2 (integrin subunit alpha 2)
- HPSE (heparanase)
- HEXIM1 (HEXIM P-TEFb complex subunit 1)
- F2RL2 (coagulation factor II thrombin receptor like 2)
- THBS1 (thrombospondin 1)
- IRAG1 (inositol 1,4,5-triphosphate receptor associated 1)
- LMNA (lamin A/C)
- GP5 (glycoprotein V platelet)
- SCD (stearoyl-CoA desaturase)
- KCNK6 (potassium two pore domain channel subfamily K member 6)
- DCBLD2 (discoidin, CUB and LCCL domain containing 2)
- EFCAB13 (EF-hand calcium binding domain 13)
- CD36 (CD36 molecule (CD36 blood group))
- KALRN (kalirin RhoGEF kinase)
- LY6G6D (lymphocyte antigen 6 family member G6D)
- RGS6 (regulator of G protein signaling 6)
- CLCN4 (Cl-/H+ antiporter 4)
- PTGER3 (prostaglandin E receptor 3)
- DNM3 (dynamin 3)
- SLC2A3 (solute carrier family 2 member 3)
- VWF (von Willebrand factor)
- LRP12 (LDL receptor related protein 12)
- PDE5A (phosphodiesterase 5A)
- RAB27B (RAB27B, member RAS oncogene family)
- PSRC1 (proline and serine rich coiled-coil 1)
- MYLK (myosin light chain kinase)
- GABRE (gamma-aminobutyric acid type A receptor subunit epsilon)
- CALD1 (caldesmon 1)
- CDHR1 (cadherin related family member 1)
- GP1BA (glycoprotein Ib platelet subunit alpha)
- GFI1B (growth factor independent 1B transcriptional repressor)
- ABCC4 (ATP binding cassette subfamily C member 4 (PEL blood group))
- ZYX (zyxin)
- CTR9 (CTR9 component of Paf1/RNA polymerase II complex)
- PLEK (pleckstrin)
- UBASH3B (ubiquitin associated and SH3 domain containing B)
- PPIB (peptidylprolyl isomerase B)
- CD9 (CD9 molecule)

Set: 18510698-Table1
Study: PMID:18510698
Link: http://genesigdb.org/genesigdb/signaturedetail.jsp?signatureId=18510698-Table1
